Epispadias
Homo sapiens, Enrichr library GeDiPNet 2023

Set type: genes associated with a disease
Resource: http://gedipnet.bicnirrh.res.in/

Genes (26):
PTDSS1, NDUFB11, DVL1, PIEZO2, DVL3, SRY, ORC1, CDT1, KRAS, WNT5A, GLI1, C2CD3, FZD2, HCCS, SMAD4, TP63, ORC4, DYNC2LI1, ISL1, ORC6, CDC6, GMNN, COX7B, EVC2, CDC45,
EVC
